transcription initiation at RNA polymerase I promoter
Candida albicans SC5314, Gene Ontology annotations

A transcription initiation process that takes place at a RNA polymerase I gene promoter. Ribosomal RNAs (rRNA) genes are transcribed by RNA polymerase I.

Identifier: GO:0006361
Synonyms: transcription initiation from Pol I promoter; transcription initiation from RNA polymerase I promoter
Parent terms: is a DNA-templated transcription initiation; part of transcription by RNA polymerase I
Child terms with annotated genes: RNA polymerase I preinitiation complex assembly (2)
Aspect: biological process
Evidence codes: IBA biological aspect of ancestor; IEA electronic annotation

Genes annotated directly (2):
- CAALFM_C701400CA (uncharacterized protein): involved in, IBA
- RRN3 (rDNA-binding RNA polymerase I transcriptional factor): involved in, IBA

Genes annotated directly: acts upstream of or within, IEA (4):
- CAALFM_CR01950WA (DNA-directed RNA polymerase I subunit)
- CAALFM_C202630WA (uncharacterized protein)
- RRN11 (Rrn11p)
- TBP1 (TATA-binding protein)

Further genes annotated to more specific terms (1):
- CAALFM_C201070WA (DNA-directed RNA polymerase I subunit)
